Organism: Caenorhabditis elegans
Source: WormEnrichr library Anatomic Associations WormBase 2018
Set type: genes associated with an anatomical structure

Genes (1159):
aakb-1 aakg-3 abcf-3 abi-1 abl-1 abts-1 acc-1 acc-2 acc-4 ace-1 ace-2 ace-3 ace-4 acr-12 acr-14 acr-15 acr-16 acr-18 acr-5 acr-8 add-1 aff-1 age-1 ags-3 aha-1
aho-3 ahr-1 aldo-1 alg-2 alr-1 aman-2 amx-1 amx-2 ani-1 ant-1.2 apa-2 apr-1 aptf-1 aptf-3 aptf-4 aqp-5 aqp-6 arf-1 arl-1 arl-13 arl-6 arr-1 arrd-17 arrd-4 asic-1
asna-1 ast-1 atat-2 atg-18 atg-2 atg-9 atp-2 attf-6 atx-3 avr-14 avr-15 B0207.7 bas-1 baz-2 bbln-1 bbs-1 bbs-2 bbs-5 bbs-8 bcat-1 best-24 bicd-1 bkip-1 blmp-1 blos-1
bra-1 bre-1 bus-18 C01G6.4 C05G5.1 C10C6.7 C15C8.4 C16B8.4 C27F2.7 C33A12.4 C34F6.10 C35E7.11 C35E7.4 C39D10.5 cah-2 cah-5 calf-1 cam-1 cank-26 casy-1 cat-1 cat-2 cat-4 cbpl-1 ccch-1
ccch-3 ccdc-149 ccpp-1 ccr-4 cdh-4 cdk-4 cebp-1 ceh-10 ceh-13 ceh-14 ceh-16 ceh-17 ceh-19 ceh-20 ceh-23 ceh-24 ceh-30 ceh-32 ceh-36 ceh-37 ceh-38 ceh-39 ceh-40 ceh-58 ceh-81
ceh-88 ceh-9 cex-1 cfi-1 cha-1 che-1 che-11 che-13 che-2 che-6 che-7 cho-1 chts-1 cil-7 ckk-1 ckr-2 clc-6 cle-1 clec-38 clh-2 clhm-1 cnb-1 cng-1 cng-2 cng-3
cni-1 cnx-1 coel-1 cog-1 coq-8 cor-1 cpn-3 cpx-1 crh-1 crh-2 crml-1 crt-1 crtc-1 csk-1 cst-1 cst-2 ctbp-1 cul-5 cup-5 cwc-15 cwn-2 cwp-5 cyd-1 cyk-3 cylc-2
D2007.1 D2030.7 dac-1 daf-11 daf-16 daf-18 daf-19 daf-2 daf-22 daf-25 daf-28 daf-3 daf-37 daf-38 daf-41 daf-5 daf-6 daf-7 daf-8 daf-9 dat-1 dbl-1 dbt-1 dcar-1 dct-13
ddr-1 ddx-23 deg-1 deg-3 degt-1 del-2 del-3 del-4 des-2 dgk-3 dgtr-1 dhc-3 dhhc-10 dhhc-11 dhhc-4 did-2 die-1 djr-1.2 dkf-1 dkf-2 dlc-2 dma-1 dmd-5 dmd-6 dmsr-1
dnj-17 dod-22 dop-1 dop-2 dop-3 dop-4 dop-5 dop-6 dpy-14 dpy-18 dpy-2 dre-1 drn-1 drr-2 dsc-1 dsh-1 dyf-11 dyf-13 dyf-2 dyf-3 dyf-5 dyla-1 dylt-1 dylt-2 dyrb-1
eat-20 eat-4 eel-1 efhc-1 efl-3 efn-2 efn-4 EGAP5.1 egl-13 egl-18 egl-19 egl-2 egl-27 egl-3 egl-30 egl-36 egl-38 egl-4 egl-43 egl-44 egl-46 elf-1 elpc-1 elpc-3 elt-2
elt-3 eol-1 eor-1 eri-6 eri-7 ets-5 exc-5 exp-1 F08D12.7 F08G12.1 F09G2.2 F13B12.1 F16C3.1 F23H11.4 F32D8.15 F37B4.10 F37H8.5 F42A10.5 F47B10.3 F47B8.3 F49H12.4 F54E4.4 F55C12.4 F55G11.7 fan-1
fat-3 fax-1 figo-1 fkh-2 fkh-7 fkh-8 fkh-9 flp-1 flp-10 flp-11 flp-12 flp-13 flp-17 flp-18 flp-19 flp-2 flp-20 flp-21 flp-22 flp-25 flp-3 flp-4 flp-5 flp-6 flp-7
flp-8 flr-4 fmi-1 fos-1 fozi-1 frpr-18 frpr-4 fshr-1 fut-1 gap-2 gar-2 gasr-8 gbas-1 gbb-1 gcc-1 gcn-1 gcs-1 gcy-1 gcy-12 gcy-13 gcy-14 gcy-15 gcy-18 gcy-19 gcy-2
gcy-20 gcy-21 gcy-22 gcy-23 gcy-25 gcy-27 gcy-28 gcy-29 gcy-3 gcy-31 gcy-32 gcy-33 gcy-35 gcy-4 gcy-5 gcy-6 gcy-7 gcy-8 gcy-9 gei-8 gfi-1 gid-8 glb-1 glb-10 glb-11
glb-12 glb-13 glb-14 glb-16 glb-17 glb-18 glb-19 glb-2 glb-20 glb-21 glb-22 glb-23 glb-24 glb-25 glb-27 glb-28 glb-29 glb-3 glb-30 glb-31 glb-32 glb-33 glb-4 glb-5 glb-6
glb-7 glb-9 glc-1 glc-3 gld-1 glna-3 glp-1 glr-1 glr-2 glr-5 gly-18 gnrr-1 goa-1 gon-1 gpa-1 gpa-10 gpa-11 gpa-12 gpa-13 gpa-14 gpa-15 gpa-16 gpa-2 gpa-3 gpa-4
gpa-5 gpa-6 gpa-8 gpa-9 gpc-1 gpla-1 gpr-158 grd-8 grk-2 grl-25 grld-1 gsa-1 gta-1 gtr-1 gur-3 H03A11.2 har-1 hda-3 hda-4 hecw-1 hen-1 hil-1 hlh-10 hlh-13 hlh-14
hlh-16 hlh-2 hlh-29 hlh-34 hmg-20 hmg-4 hmt-1 hpk-1 hpl-1 hpl-2 hpo-30 hsp-16.1 hsp-16.2 hsp-16.41 hsp-16.48 hsp-3 hst-2 hst-3.1 hst-6 ida-1 idpp-1 ift-139 ift-20 ift-81 igcm-2
iglr-1 ilcr-1 ilcr-2 ins-1 ins-10 ins-11 ins-12 ins-13 ins-14 ins-16 ins-17 ins-18 ins-20 ins-21 ins-22 ins-23 ins-26 ins-29 ins-3 ins-30 ins-32 ins-33 ins-35 ins-36 ins-38
ins-39 ins-4 ins-5 ins-6 ins-7 ins-8 ins-9 inx-1 inx-12 inx-17 inx-18 inx-19 inx-2 inx-3 inx-6 inx-7 inx-8 inx-9 irg-4 jbts-14 jnk-1 jun-1 K03A1.4 K04G7.1 K07C11.10
K08D8.5 K09A9.6 K10B2.4 K11H12.7 kal-1 kap-1 kcc-2 kcnl-2 kel-8 kin-29 klp-4 klp-6 kpc-1 kqt-3 kvs-1 lad-2 lag-2 lat-1 ldb-1 lea-1 lect-2 lep-2 let-23 let-60 let-7
let-756 lev-8 lgc-27 lgc-35 lgc-38 lgc-46 lgc-53 lgc-55 lgc-57 lgc-58 lgg-1 lig-4 lim-4 lim-6 lim-7 lim-8 lin-11 lin-14 lin-32 lin-36 lin-4 lin-41 lin-8 lite-1 lnkn-1
lov-1 lpin-1 lrk-1 lron-5 lron-9 lst-1 lsy-2 lsy-27 lsy-6 lys-7 lys-8 mab-3 mab-5 mab-9 madd-4 magi-1 mam-8 maph-9 mapk-15 mbr-1 mdl-1 mec-10 mec-12 mec-15 mec-19
mec-3 mec-6 mec-7 mec-8 mef-2 mei-1 memo-1 mfb-1 mgl-1 mgl-3 mig-1 mig-10 mig-13 mig-6 mir-124 mir-1821 mir-249 mir-273 mir-34 mir-48 mir-51 mir-71 mir-791 mir-793 mir-80
mir-8196.1 mir-83 mir-84 miz-1 mks-1 mks-3 mks-5 mksr-1 mksr-2 mlc-3 mlp-1 mls-2 mnm-2 mod-1 mod-5 moe-3 mom-4 mps-1 mps-2 mps-3 mps-4 mpz-1 mrp-7 msi-1 mtm-3
mut-7 mxl-3 myrf-1 nab-1 nas-13 ncam-1 nck-1 ncr-1 ncs-1 ncs-5 ncx-1 ncx-3 ncx-4 ncx-5 ncx-6 ncx-7 ncx-9 ndk-1 nep-1 nfki-1 nhr-133 nhr-152 nhr-154 nhr-156 nhr-17
nhr-194 nhr-214 nhr-219 nhr-22 nhr-253 nhr-258 nhr-3 nhr-36 nhr-38 nhr-4 nhr-40 nhr-44 nhr-46 nhr-47 nhr-50 nhr-56 nhr-64 nhr-67 nhr-69 nhr-79 nhr-80 nhr-83 nhx-1 nid-1 nkat-1
nlg-1 nlp-1 nlp-10 nlp-11 nlp-13 nlp-14 nlp-15 nlp-18 nlp-2 nlp-21 nlp-22 nlp-24 nlp-27 nlp-3 nlp-5 nlp-57 nlp-6 nlp-60 nlp-69 nlp-7 nlp-8 nlp-9 nlr-1 nmr-1 nmy-2
npax-2 nphp-1 nphp-2 nphp-4 npr-1 npr-11 npr-14 npr-15 npr-16 npr-17 npr-18 npr-2 npr-21 npr-22 npr-35 npr-4 npr-5 npr-9 nra-1 nra-2 nrde-3 nssp-62 nssp-63 nssp-64 nssp-76
nssp-84 nsy-1 nsy-4 nsy-7 ntc-1 ntr-1 ntr-2 nucb-1 nud-1 numr-1 nurf-1 ocr-1 ocr-2 ocr-4 octr-1 odr-1 odr-10 odr-2 odr-3 odr-4 odr-7 odr-8 oig-2 oig-8 olrn-1
oma-1 ops-1 osg-1 osm-1 osm-10 osm-12 osm-3 osm-5 osm-6 osm-9 otub-1 oxy-5 pacs-1 paqr-1 parg-1 parg-2 pat-12 pbo-5 pcm-1 pcrg-1 pde-1 pde-2 pde-5 pdf-1 pdf-2
pdfr-1 pdhk-2 pdk-1 pdl-1 pef-1 peli-1 pept-3 pes-1 pgp-15 pgp-2 pgp-8 pha-4 php-3 pig-1 pik-1 pink-1 pitp-1 pkc-1 pkc-2 pkd-2 plc-1 plc-3 pll-1 plr-1 pmk-3
pnc-1 pole-3 poml-1 pop-1 pos-1 ppk-3 pptr-1 prdx-2 prmt-1 pry-1 psa-3 ptb-1 ptc-3 ptl-1 ptr-25 pxf-1 pxn-1 qdpr-1 qui-1 R04F11.5 R07G3.8 R102.2 R10H10.4 rab-37 rab-6.1
rbc-1 ref-2 rep-1 rfl-1 rgs-2 rgs-3 ric-4 rict-1 rig-1 rig-3 rig-4 rig-5 rig-6 rin-1 riok-1 rnf-113 rsbp-1 rtfo-1 sad-1 sax-2 sax-7 scd-2 scrm-3 sdz-12 sea-1
seb-3 sec-10 sel-10 sel-8 selt-1.1 selt-1.2 sem-2 ser-1 ser-2 ser-3 ser-4 ser-5 ser-6 ser-7 set-4 sgcb-1 sgk-1 shc-1 shn-1 siah-1 sin-3 sir-2.1 skat-1 skn-1 slc-5A12
slo-1 slo-2 slt-1 sma-1 sma-4 sma-6 smf-1 smf-3 smp-1 snb-1 snet-1 snf-11 snf-3 snf-5 sng-1 snpc-4 snr-5 sod-1 sod-5 sol-2 sop-3 sox-2 sox-3 spin-3 spp-7
sptf-1 sptf-2 spv-1 sra-10 sra-11 sra-13 sra-17 sra-39 sra-6 sra-9 srab-1 srab-12 srab-14 srab-16 srab-24 srab-4 srab-9 srb-6 srbc-64 srbc-66 src-1 srd-1 srd-16 srd-17 srd-23
srd-33 sre-1 sre-4 srg-30 srg-36 srg-37 srg-41 srg-47 srgp-1 srh-10 srh-132 srh-139 srh-142 srh-18 srh-220 srh-234 srh-25 srh-281 srh-68 srh-74 sri-14 sri-51 sro-1 srr-10 srsx-3
srsx-37 srtx-1 sru-38 sru-4 srv-11 srw-103 srx-43 srx-44 srx-47 srx-76 srxa-5 srz-1 srz-6 ssu-1 sta-1 stam-1 stl-1 sto-3 sto-4 str-1 str-163 str-199 str-2 str-220 str-3
str-33 str-44 sulp-2 sup-1 sup-9 svh-1 syd-9 syg-1 syg-2 T10B11.6 T14B1.1 T16G1.6 T19C4.5 T27A8.2 tab-1 tag-68 tap-1 tax-2 tax-6 tba-1 tba-2 tba-6 tba-9 tbb-1 tbb-4
tbc-8 tbh-1 tbx-2 tbx-38 tdc-1 tdp-1 tex-2 tiam-1 tmc-1 tmie-1 toe-2 tol-1 top-1 tor-2 tph-1 tpra-1 tpst-1 trak-1 trp-1 trp-2 trpa-1 trpa-2 trx-1 trx-2 trxr-2
tsp-17 tsp-7 ttbk-3 ttbk-4 ttbk-5 ttbk-6 ttm-1 ttx-1 ttx-3 ttx-7 tub-1 txt-19 tyra-2 tyra-3 uba-1 ubxn-6 ucp-4 ufbp-1 uggt-1 ugt-50 ugt-56 uig-1 unc-1 unc-103 unc-104
unc-108 unc-116 unc-13 unc-130 unc-17 unc-18 unc-2 unc-25 unc-29 unc-3 unc-30 unc-32 unc-36 unc-37 unc-42 unc-43 unc-46 unc-47 unc-5 unc-50 unc-53 unc-6 unc-62 unc-63 unc-68
unc-7 unc-71 unc-77 unc-8 unc-86 unc-9 unc-93 usp-46 vab-1 vab-2 vab-3 vab-8 vav-1 vdac-1 vem-1 ver-2 ver-3 vms-1 vpr-1 W05H12.1 W09C5.1 wdr-23 wdr-5.1 wrk-1 wwp-1
xbx-1 xbx-3 xbx-4 xbx-5 xbx-9 xnp-1 Y40B1B.7 Y40C5A.4 Y43F4A.3 Y55D5A.1 yop-1 zag-1 ZC155.2 ZC204.12 zig-1 zig-2 zig-3 zig-4 zig-5 zig-6 zip-5 ZK632.4 ZK652.8 ZK757.1 ZK792.1
ZK792.4 ZK792.7 ZK795.3 ZK829.7 ZK856.14 ZK973.11 ztf-18 ztf-3 ztf-6

Gene set: head neuron(WBbt:0006751)
